male meiotic nuclear division
Drosophila melanogaster, Gene Ontology annotations

A cell cycle process by which the cell nucleus divides as part of a meiotic cell cycle in the male germline.

Identifier: GO:0007140
Parent terms: is a meiotic nuclear division; part of male gamete generation
Child terms with annotated genes: spindle assembly involved in male meiosis (4); male meiosis chromosome segregation (16); male meiosis cytokinesis (29); male meiosis I (11)
Aspect: biological process
Evidence codes: IBA biological aspect of ancestor; IEP expression pattern; IMP mutant phenotype; TAS traceable author statement

Genes annotated directly (21):
- Nup154 (Nucleoporin 154kD): involved in, IMP PMID:9732281
- polo (polo): involved in, IMP PMID:3417791
- eIF4G2 (eukaryotic translation initiation factor 4G2): involved in, IMP PMID:17611220
- Sas-4 (Spindle assembly abnormal 4): involved in, IMP PMID:18196975
- mei-S332 (meiotic from via Salaria 332): involved in, IMP PMID:5728740
- eff (effete): involved in, IMP PMID:9106658
- Grip91 (Gamma-tubulin ring protein 91): involved in, IMP PMID:12571290
- Syx13 (Syntaxin 13): involved in, IMP PMID:11732848
- mael (maelstrom): involved in, IBA
- Cdk1 (Cyclin-dependent kinase 1): involved in, IMP PMID:16107480
- larp (La related protein): involved in, IMP PMID:17951964; IMP PMID:19631203
- PI31 (Proteasome inhibitor 31 kDa): involved in, IMP PMID:21529711
- twe (twine): involved in, IMP PMID:1606618
- SAK (Sak kinase): involved in, IMP PMID:18196975
- sub (subito): involved in, IMP PMID:11973304
- pAbp (poly(A) binding protein): involved in, IMP PMID:19631203
- Myt1 (Myt1): involved in, IMP PMID:16107480
- Klp3A (Kinesin-like protein at 3A): involved in, TAS PMID:12386932; IMP PMID:7730406
- fzr2 (fizzy-related 2): involved in, IEP PMID:12194827
- topi (matotopetli): involved in, IMP PMID:15084455
- thoc5 (thoc5): involved in, IMP PMID:21828100

Further genes annotated to more specific terms (49):
aly, mia, Arf1, gammaCOP, Rab11, Rint1, orb2, nudE, mod(mdg4), uno, Cog7, Arf6, hyd, Rae1, brun, Topors, Cap-D3, Grip128, can, vib, Pp1-Y2, KrT95D, sau, PpD5, PpN58A,
Top2, Mer, sa, tef, fwd, bond, Rab1, aust, Zw10, alphaCOP, fws, Cap-H2, tomb, nesd, Pp1-Y1, PpD6, sti, Cog3, Grip75, Syx5, scra, Synd, Klp67A, ord
